# Hepatic artery hyperplasia

Organism: Homo sapiens
Source: Human Phenotype Ontology gene annotations

Abnormal increase in size of the hepatic arteries.

Genes with this phenotype in their diseases (1):
- KIF20A (kinesin family member 20A): cardiomyopathy, familial restrictive, 6 (OMIM:619433, 1/2)

Identifier: HP:4000148
Parent terms: is a Abnormal hepatic artery morphology
